# PMC6156288-JCMM-22-4963.nxml--mRNA Up

Organism: Homo sapiens
Source: Enrichr library Rummagene signatures
Set type: gene sets mined from supplementary tables of open-access papers
Resource: https://rummagene.com/

Labelled up (28):
- TBX5 (T-box transcription factor 5)
- HOXB4 (homeobox B4)
- HOXA3 (homeobox A3)
- HOXC11 (homeobox C11)
- MNX1 (motor neuron and pancreas homeobox 1)
- HOXA6 (homeobox A6)
- FOXD3 (forkhead box D3)
- HOXA5 (homeobox A5)
- HOXA4 (homeobox A4)
- HOXA9 (homeobox A9)
- HOXC13 (homeobox C13)
- HOXA11 (homeobox A11)
- HOXA7 (homeobox A7)
- SERPINE1 (serpin family E member 1)
- PITX2 (paired like homeodomain 2)
- HAND2 (heart and neural crest derivatives expressed 2)
- HOXC10 (homeobox C10)
- SHOX2 (SHOX homeobox 2)
- HOXD10 (homeobox D10)
- ADAMDEC1 (ADAM like decysin 1)
- SLC18A3 (solute carrier family 18 member A3)
- HOXC9 (homeobox C9)
- HOXD13 (homeobox D13)
- HOXD11 (homeobox D11)
- GATA4 (GATA binding protein 4)
- HOXD9 (homeobox D9)
- EN1 (engrailed homeobox 1)
- HOXA10 (homeobox A10)

Study: PMC6156288
